# Memory B cell, Intestine, Colorectal Cancer

Organism: Homo sapiens
Source: CellMarker 2.0
Tissue: Intestine
Condition: Colorectal Cancer

Marker genes (2):
- CD44 (CD44 molecule (IN blood group)): experiment (PMID 33463049)
- CD69 (CD69 molecule): experiment (PMID 33463049)

Cell Ontology: CL:0000787
Papers: Multiregion single-cell sequencing reveals the transcriptional landscape of the immune microenvironment of colorectal cancer. Clinical and translational medicine 2021 (PMID 33463049)
